# Adaptor related protein complex 2 (AP2)

Organism: Homo sapiens
Source: HGNC gene groups

Members (5):
- AP2A1 (adaptor related protein complex 2 subunit alpha 1)
- AP2B1 (adaptor related protein complex 2 subunit beta 1)
- AP2M1 (adaptor related protein complex 2 subunit mu 1)
- AP2A2 (adaptor related protein complex 2 subunit alpha 2)
- AP2S1 (adaptor related protein complex 2 subunit sigma 1)

Identifier: HGNC group 1672
Parent terms: subgroup of Adaptor related protein complexes (AP)
